# glycoprotein biosynthetic process

Organism: Caenorhabditis elegans
Source: Gene Ontology annotations
Aspect: biological process
Evidence codes: IBA biological aspect of ancestor; IDA direct assay; IEA electronic annotation; ISS sequence or structural similarity

The chemical reactions and pathways resulting in the formation of glycoproteins, a protein that contains covalently bound glycose (i.e. monosaccharide) residues; the glycose occurs most commonly as oligosaccharide or fairly small polysaccharide but occasionally as monosaccharide.

Genes annotated directly (3):
- algn-12 (Dol-P-Man:Man(7)GlcNAc(2)-PP-Dol alpha-1,6-mannosyltransferase): involved in, ISS
- bre-4 (Beta-1,4-N-acetylgalactosaminyltransferase bre-4): involved in, IDA PMID:12167666; IBA
- let-268 (Procollagen-lysine,2-oxoglutarate 5-dioxygenase): involved in, IDA PMID:11896059

Genes annotated directly: involved in, IEA (35):
algn-2, B0024.15, bre-2, bre-5, bus-17, bus-2, bus-8B, C47F8.3, C47F8.5, C47F8.6, C54C8.3, dpm-3, E03H4.11, F14B6.4, F14B6.6, F48F7.3, fut-1, fut-3, fut-5, fut-6, fut-8, gly-12, gly-13, gly-14, rib-1,
rib-2, ribo-1, sqv-2, sqv-8, stt-3, T09E11.10, T09F5.1, T15D6.5, uggt-1, uggt-2

Genes annotated directly: involved in, IBA (10):
T07D3.4 W02B3.4 algn-1 T07A5.7 Y22D7AL.11 tag-335 T07A5.1 F37B12.3 W02B3.7 algn-3

Further genes annotated to more specific terms (93):
C18B2.2 F32D1.3 pfut-1 glct-6 gly-3 apy-1 B0205.4 F25E5.2 C31B8.9 F56H6.4 algn-9 F52B11.2 aagr-4 sqv-3 aman-2 glct-2 dpm-1 R03E9.2 gly-2 hst-2 gly-20 Y48G1BL.7 algn-11 F56H6.13 gly-6
F40C5.1 glct-4 ogt-1 algn-8 glct-1 vep-2 gly-10 F38B6.6 algn-13 sqv-7 algn-6 ZK563.7 gly-4 K07H8.8 rfth-1 ZK686.3 sqv-5 mogs-1 F36D1.8 F20C5.7 ostb-1 algn-10 gly-9 mig-22 hst-1
uda-1 aagr-3 F17B5.4 ZK1025.8 glct-3 hse-5 gly-8 B0273.115 ZK1025.2 C54F6.3 T24A6.16 hst-3.1 F01D5.10 F55B12.2 pad-2 gly-5 F49D11.3 chst-1 F49D11.6 lge-1 dpy-19 aman-3 sqv-6 algn-14 gly-11
T09E11.3 hst-3.2 galt-1 ostd-1 K06H6.5 algn-7 srdf-3 dad-1 T27C5.12 Y87G2A.16 F59D12.3 algn-5 ZK1307.8 mans-1 sul-1 glct-5 T15D6.1 gly-7

Identifier: GO:0009101
Synonyms: glycoprotein anabolism; glycoprotein biosynthesis; glycoprotein formation; glycoprotein synthesis
Parent terms: is a macromolecule biosynthetic process; is a glycoprotein metabolic process; is a carbohydrate derivative biosynthetic process
Child terms with annotated genes: protein N-linked glycosylation (44); N-glycan processing (12); protein O-linked glycosylation (66); protein C-linked glycosylation (1); proteoglycan biosynthetic process (51)
